lateral element assembly
Gallus gallus, Gene Ontology annotations

The cell cycle process in which lateral elements are formed. Axial elements form a proteinaceous core between the two sister chromatids of each chromosome; the two axial elements then connect along their entire lengths by fine fibers known as transverse filaments, forming the lateral elements.

Identifier: GO:0051878
Parent terms: is a cellular component assembly; is a meiotic cell cycle process; part of synaptonemal complex assembly
Aspect: biological process
Evidence codes: IBA biological aspect of ancestor

Genes annotated directly (1):
- SYCP1 (synaptonemal complex protein 1): involved in, IBA
